Organism: Homo sapiens
Source: miEAA, GO Annotations indirect mature

microRNAs (137):
hsa-let-7a-5p, hsa-let-7b-5p, hsa-let-7c-5p, hsa-let-7d-5p, hsa-let-7e-5p, hsa-let-7f-5p, hsa-let-7g-5p, hsa-let-7i-5p, hsa-miR-1-3p, hsa-miR-106a-3p, hsa-miR-106a-5p, hsa-miR-106b-3p, hsa-miR-106b-5p, hsa-miR-107, hsa-miR-124-3p, hsa-miR-125a-5p, hsa-miR-1279, hsa-miR-1294, hsa-miR-1298-5p, hsa-miR-130a-3p, hsa-miR-130b-3p, hsa-miR-1322, hsa-miR-138-1-3p, hsa-miR-138-5p, hsa-miR-142-5p,
hsa-miR-145-5p, hsa-miR-151a-3p, hsa-miR-153-5p, hsa-miR-155-5p, hsa-miR-17-5p, hsa-miR-186-5p, hsa-miR-18a-5p, hsa-miR-18b-5p, hsa-miR-1910-3p, hsa-miR-199a-5p, hsa-miR-199b-5p, hsa-miR-19a-5p, hsa-miR-19b-1-5p, hsa-miR-19b-2-5p, hsa-miR-200c-5p, hsa-miR-202-3p, hsa-miR-20a-5p, hsa-miR-20b-5p, hsa-miR-21-5p, hsa-miR-210-3p, hsa-miR-217-5p, hsa-miR-22-3p, hsa-miR-2682-5p, hsa-miR-27a-3p, hsa-miR-299-5p,
hsa-miR-301a-3p, hsa-miR-301b-3p, hsa-miR-3074-3p, hsa-miR-3121-3p, hsa-miR-3128, hsa-miR-3160-3p, hsa-miR-329-5p, hsa-miR-338-3p, hsa-miR-33a-5p, hsa-miR-33b-5p, hsa-miR-34b-5p, hsa-miR-3529-5p, hsa-miR-3609, hsa-miR-3662, hsa-miR-3666, hsa-miR-3668, hsa-miR-3680-3p, hsa-miR-379-5p, hsa-miR-3927-3p, hsa-miR-424-5p, hsa-miR-4282, hsa-miR-429, hsa-miR-4295, hsa-miR-4328, hsa-miR-433-3p,
hsa-miR-4418, hsa-miR-4458, hsa-miR-4463, hsa-miR-4464, hsa-miR-4470, hsa-miR-4487, hsa-miR-4499, hsa-miR-449c-5p, hsa-miR-4500, hsa-miR-450b-5p, hsa-miR-454-3p, hsa-miR-4662a-5p, hsa-miR-4710, hsa-miR-4727-5p, hsa-miR-4735-3p, hsa-miR-4748, hsa-miR-4769-3p, hsa-miR-4799-5p, hsa-miR-494-3p, hsa-miR-497-3p, hsa-miR-5001-3p, hsa-miR-507, hsa-miR-5089-3p, hsa-miR-509-3-5p, hsa-miR-509-5p,
hsa-miR-5094, hsa-miR-519c-3p, hsa-miR-519d-3p, hsa-miR-520d-5p, hsa-miR-524-5p, hsa-miR-548ah-5p, hsa-miR-557, hsa-miR-558, hsa-miR-5681b, hsa-miR-5692a, hsa-miR-576-3p, hsa-miR-589-3p, hsa-miR-6074, hsa-miR-625-3p, hsa-miR-648, hsa-miR-6511a-5p, hsa-miR-664a-3p, hsa-miR-670-3p, hsa-miR-6738-3p, hsa-miR-6755-5p, hsa-miR-6800-5p, hsa-miR-6806-5p, hsa-miR-6807-3p, hsa-miR-6808-5p, hsa-miR-6815-3p,
hsa-miR-6817-5p, hsa-miR-6831-5p, hsa-miR-6893-5p, hsa-miR-7154-5p, hsa-miR-759, hsa-miR-8055, hsa-miR-8060, hsa-miR-889-3p, hsa-miR-93-5p, hsa-miR-935, hsa-miR-940, hsa-miR-98-5p

microRNA set: positive regulation of chemokine-mediated signaling pathway (GO:0070101)
